BORTEZOMIB
Homo sapiens, DGIdb

Targets (85):
- PSMD3 (proteasome 26S subunit, non-ATPase 3): inhibitor, other/unknown; ChEMBL, DTC, MyCancerGenome
- PSMC1P1 (proteasome 26S subunit, ATPase 1 pseudogene 1): other/unknown; MyCancerGenome
- PRSS1 (serine protease 1): DTC, TTD
- GATA2 (GATA binding protein 2): CIViC
- PSMD12 (proteasome 26S subunit, non-ATPase 12): inhibitor, other/unknown; ChEMBL, DTC, MyCancerGenome
- PSMA1 (proteasome 20S subunit alpha 1): inhibitor, other/unknown; ChEMBL, DTC, MyCancerGenome
- PSMB5 (proteasome 20S subunit beta 5): inhibitor, other/unknown; ChEMBL, DTC, GuideToPharmacology, MyCancerGenome, TEND, TdgClinicalTrial
- E2F1 (E2F transcription factor 1): NCI
- PSMB10 (proteasome 20S subunit beta 10): inhibitor, other/unknown; ChEMBL, DTC, MyCancerGenome
- B2M (beta-2-microglobulin): JAX-CKB
- PSMD6 (proteasome 26S subunit, non-ATPase 6): inhibitor, other/unknown; ChEMBL, DTC, MyCancerGenome
- PSMB6 (proteasome 20S subunit beta 6): inhibitor, other/unknown; ChEMBL, DTC, MyCancerGenome
- PSMC5 (proteasome 26S subunit, ATPase 5): inhibitor, other/unknown; ChEMBL, DTC, MyCancerGenome
- PIPSL (PIP5K1A and PSMD4 like (pseudogene)): other/unknown; MyCancerGenome
- HSPA4 (heat shock protein family A (Hsp70) member 4): NCI
- PSMD9 (proteasome 26S subunit, non-ATPase 9): other/unknown; MyCancerGenome
- PSMF1 (proteasome inhibitor subunit 1): other/unknown; MyCancerGenome
- BDNF (brain derived neurotrophic factor): NCI
- PSMC2 (proteasome 26S subunit, ATPase 2): inhibitor, other/unknown; ChEMBL, DTC, MyCancerGenome, TALC
- PSMA5 (proteasome 20S subunit alpha 5): inhibitor, other/unknown; ChEMBL, DTC, MyCancerGenome
- PLAT (plasminogen activator, tissue type): DTC
- PSMD11 (proteasome 26S subunit, non-ATPase 11): inhibitor, other/unknown; ChEMBL, DTC, MyCancerGenome
- PSMD5 (proteasome 26S subunit, non-ATPase 5): other/unknown; MyCancerGenome
- FGFR3 (fibroblast growth factor receptor 3): CGI, DoCM
- PSMA8 (proteasome 20S subunit alpha 8): inhibitor, other/unknown; ChEMBL, DTC, MyCancerGenome
- PSMA2 (proteasome 20S subunit alpha 2): inhibitor, other/unknown; ChEMBL, DTC, MyCancerGenome
- CTSB (cathepsin B): DTC
- PSMC1 (proteasome 26S subunit, ATPase 1): inhibitor, other/unknown; ChEMBL, DTC, MyCancerGenome
- CCND1 (cyclin D1): CIViC
- PSMC3IP (PSMC3 interacting protein): other/unknown; MyCancerGenome
- DDIT3 (DNA damage inducible transcript 3): NCI
- PSMB3 (proteasome 20S subunit beta 3): inhibitor, other/unknown; ChEMBL, DTC, MyCancerGenome
- PSMB11 (proteasome subunit beta 11): inhibitor; ChEMBL, DTC
- PSMA3 (proteasome 20S subunit alpha 3): inhibitor, other/unknown; ChEMBL, DTC, MyCancerGenome
- PSMD10P1 (proteasome 26S subunit, non-ATPase, 10 pseudogene 1): other/unknown; MyCancerGenome
- PSMB4 (proteasome 20S subunit beta 4): inhibitor, other/unknown; ChEMBL, DTC, MyCancerGenome
- AR (androgen receptor): DTC
- PSMB1 (proteasome 20S subunit beta 1): inhibitor, other/unknown; ChEMBL, DTC, MyCancerGenome, TEND, TdgClinicalTrial
- PSME2P2 (proteasome activator subunit 2 pseudogene 2): other/unknown; MyCancerGenome
- HSPB2 (heat shock protein family B (small) member 2): NCI
- PSMA7 (proteasome 20S subunit alpha 7): inhibitor, other/unknown; ChEMBL, DTC, MyCancerGenome
- PSMB9 (proteasome 20S subunit beta 9): inhibitor, other/unknown; ChEMBL, DTC, MyCancerGenome
- F2 (coagulation factor II, thrombin): DTC
- PRB2 (proline rich protein BstNI subfamily 2): TTD
- PSMB2 (proteasome 20S subunit beta 2): inhibitor, other/unknown; ChEMBL, DTC, MyCancerGenome, TEND, TdgClinicalTrial
- XIAP (X-linked inhibitor of apoptosis): NCI
- TP53 (tumor protein p53): CIViC
- PSMC4 (proteasome 26S subunit, ATPase 4): inhibitor, other/unknown; ChEMBL, DTC, MyCancerGenome
- SEM1 (SEM1 26S proteasome subunit): inhibitor; ChEMBL, DTC
- PSMD1 (proteasome 26S subunit, non-ATPase 1): inhibitor, other/unknown; ChEMBL, DTC, MyCancerGenome, TEND, TdgClinicalTrial
- PSMD14 (proteasome 26S subunit, non-ATPase 14): inhibitor, other/unknown; ChEMBL, DTC, MyCancerGenome
- PIK3CG (phosphatidylinositol-4,5-bisphosphate 3-kinase catalytic subunit gamma): NCI
- CAPN1 (calpain 1): DTC
- NFKB1 (nuclear factor kappa B subunit 1): inhibitor; ClearityFoundationClinicalTrial
- PSME2 (proteasome activator subunit 2): other/unknown; MyCancerGenome
- PIK3CA (phosphatidylinositol-4,5-bisphosphate 3-kinase catalytic subunit alpha): JAX-CKB
- PSMB7 (proteasome 20S subunit beta 7): inhibitor, other/unknown; ChEMBL, DTC, MyCancerGenome
- PSMA6 (proteasome 20S subunit alpha 6): inhibitor, other/unknown; ChEMBL, DTC, MyCancerGenome
- PSMD7 (proteasome 26S subunit, non-ATPase 7): inhibitor, other/unknown; ChEMBL, DTC, MyCancerGenome
- PSME3 (proteasome activator subunit 3): other/unknown; MyCancerGenome
- BCL2 (BCL2 apoptosis regulator): CGI
- ADRM1 (ADRM1 26S proteasome ubiquitin receptor): inhibitor; ChEMBL, DTC
- F12 (coagulation factor XII): DTC
- NFE2L2 (NFE2 like bZIP transcription factor 2): DTC
- PLG (plasminogen): DTC
- PSMB8 (proteasome 20S subunit beta 8): inhibitor, other/unknown; ChEMBL, DTC, MyCancerGenome
- PSMC3 (proteasome 26S subunit, ATPase 3): inhibitor, other/unknown; ChEMBL, DTC, MyCancerGenome
- PSMD2 (proteasome 26S subunit ubiquitin receptor, non-ATPase 2): inhibitor, other/unknown; ChEMBL, DTC, MyCancerGenome, TEND, TdgClinicalTrial
- PSME4 (proteasome activator subunit 4): other/unknown; MyCancerGenome
- PSMD10P3 (proteasome 26S subunit, non-ATPase, 10 pseudogene 3): other/unknown; MyCancerGenome
- PSME1 (proteasome activator subunit 1): other/unknown; MyCancerGenome
- PMAIP1 (phorbol-12-myristate-13-acetate-induced protein 1): NCI
- PRSS2 (serine protease 2): DTC
- PRSS3 (serine protease 3): DTC
- FLT3 (fms related receptor tyrosine kinase 3): inhibitor; MyCancerGenomeClinicalTrial
- PSMC6 (proteasome 26S subunit, ATPase 6): inhibitor, other/unknown; ChEMBL, DTC, MyCancerGenome
- PSMD10 (proteasome 26S subunit, non-ATPase 10): other/unknown; MyCancerGenome
- CTSL (cathepsin L): DTC
- PSMD4P1 (proteasome 26S subunit, non-ATPase 4 pseudogene 1): other/unknown; MyCancerGenome
- PSMD8 (proteasome 26S subunit, non-ATPase 8): inhibitor, other/unknown; ChEMBL, DTC, MyCancerGenome
- PSMA4 (proteasome 20S subunit alpha 4): inhibitor, other/unknown; ChEMBL, DTC, MyCancerGenome
- PSMD13 (proteasome 26S subunit, non-ATPase 13): inhibitor, other/unknown; ChEMBL, DTC, MyCancerGenome
- PSMD4 (proteasome 26S subunit ubiquitin receptor, non-ATPase 4): inhibitor, other/unknown; ChEMBL, DTC, MyCancerGenome
- BCL2L2 (BCL2 like 2): NCI
- PSMD10P2 (proteasome 26S subunit, non-ATPase, 10 pseudogene 2): other/unknown; MyCancerGenome
